Organism: Homo sapiens
Source: miEAA, HMDD precursor

microRNAs (7):
hsa-mir-142 hsa-mir-146a hsa-mir-15a hsa-mir-1976 hsa-mir-204 hsa-mir-3170 hsa-mir-320a

microRNA set: Uterine Corpus Endometrial Carcinoma
